# osteoblastoma

Organism: Drosophila melanogaster
Source: Alliance of Genome Resources disease annotations
Evidence codes: IEA electronic annotation

A bone benign neoplasm of the bone that is characterized by clinical and histological similarity to osteoid osteomas.

Associated genes (3):
- alphaTub84B (alpha-Tubulin at 84B): implicated via orthology, IEA based on TUB3 (Sce)
- alphaTub84D (alpha-Tubulin at 84D): implicated via orthology, IEA based on TUB3 (Sce)
- alphaTub85E (alpha-Tubulin at 85E): implicated via orthology, IEA based on TUB3 (Sce)

Identifier: DOID:0060098
Synonyms: giant osteoid osteoma; giant osteoid osteomas; osteoblastomas
Parent terms: is a bone benign neoplasm; is a Bone Tissue Neoplasms
